Organism: Homo sapiens
Source: ChEA3 tissue library, all tissues
Content: genes co-expressed with the factor in samples of this tissue

Co-expressed genes (300):
EGR3 BTG2 DUSP2 NR4A1 KDM6B ARID5A CSRNP1 RELB PIM3 IL21R CD5 RGCC IRF4 CD6 NFKB1 NFKB2 NR4A3 PPAN-P2RY11 PLK3 SMAD7 EEIG1 ITK SNX9 EGR1 DUSP5
PGGHG TNFSF14 ATF3 RAPGEF1 TRAF1 CCL22 FURIN PPP1R16B PDCD1 HIVEP3 PER1 CH507-9B2.1 SLC15A3 NR4A2 GM2A CD28 DCSTAMP LIPA RUNX3 NFKBID REL SERTAD1 TNFRSF4 SLAMF8 ZNF267
ZBTB21 TM4SF19 JOSD1 MRC1 TNFAIP3 CISH JUNB PTPRE OCSTAMP GPR132 GADD45B FMNL3 TPT1 CD84 CCR1 NFKBIE CD83 RP11-574K11.31 CCR4 BCL2L11 USP36 RGS16 TRAF3 BHLHE40 ZC3H12A
PASK P2RY10 FOSB CTSB SEMA7A JUND RASSF5 GPR174 IER5 CSF1 WDFY4 CYTH1 CD68 FPR3 LCP2 BTG1 ZBED2 PIK3R5 PLEKHO2 ITGAM ARHGAP31 DOCK10 PLA2G7 PPTC7 SLC26A7
SRF TNFRSF14 CTSZ LCP1 TRAV38-2DV8 KDM2A NAB2 HIVEP2 TNFAIP8 PCDH8 FBRS EMILIN2 KCNJ5-AS1 SGK1 HLA-A CYTIP CCR5 NCKAP1L CARMIL2 KBTBD8 MAN2B1 TNF SOCS1 LPXN CCL17
MYO9B CSGALNACT2 ARRDC2 SBNO2 TAP1 LAPTM5 ACP5 FOSL2 TRAV20 FAM107B SATB1 IFI30 MSC MSR1 HECA UBALD2 MATN1 CD48 RAB8B CCER1 FERMT3 CHST11 KLF13 TRBV10-3 FNBP1
TLE3 AKAP5 IRF1 FBP1 CHMP7 PIK3CA BICDL1 NRROS ZFP36 PLEK SUSD6 TAB2 RP11-798K23.5 LHFPL2 RFTN1 MEF2D PIK3IP1 PPP1R15A TAMALIN ZBTB32 BIRC3 HIVEP1 RAB35 CTD-2575K13.6 ITPRIP
TRBV4-2 HAPLN3 EHD4 SKI IRF5 LRRC8C HBEGF CREM CORO7 PIK3R6 RAB20 CD53 ATP13A3 CYP1B1 MMP19 CCL4 TM4SF19-DYNLT2B RAP1A TAGAP NEK6 INSIG1 LAG3 KDM7A NFATC1 CTSL
PI4K2A ADO GPRIN3 SPTY2D1 SMCR8 CCRL2 SF1 TICAM1 BCL2 PPM1M RNF19A RASA3 LILRB4 JUN MCL1 TFEB CRTC3 CRTC2 RAB7B SLC12A6 FCER2 REXO1 SLC37A2 TSPYL2 BRD2
GPR55 KCNK13 TRPV2 TNFRSF25 OTUD1 RUFY4 SAMSN1 LONRF3 NR3C1 CCR7 RBM38 WHAMM MAFK BATF CTSH STX11 ICOS SFMBT2 PTPN6 TGFB1 MDFIC RASAL3 CD226 AICDA PELI1
MARCO CD1A SGPP2 MLLT6 SETD1B CYLD TREM2 ANGPTL6 TRAPPC10 CD86 CCL2 IER2 PPIF TIGIT PIK3AP1 GALP SLITRK3 SH2B3 CHIT1 VSIG4 IL27RA PPAN KLF10 ARAP2 RELT
PTGER4 IRS2 MMP12 TRAT1 SLC49A3 MGAT1 HLA-DRB1 CD209 PLAUR EGR4 CLEC5A ZFP36L1 LPCAT4 ZNFX1 M6PR NFKBIZ CD1B STAT3 CXCL16 CYP27A1 KCNQ1 KRT40 CD7 PIK3CD MAP3K14

Transcription factor: EGR2 (early growth response 2)
